carbohydrate:monoatomic cation symporter activity
Mus musculus, Gene Ontology annotations

Enables the transfer of a solute or solutes from one side of a membrane to the other according to the reaction: sugar(out) + cation(out) = sugar(in) + cation(in).

Identifier: GO:0005402
Synonyms: cation/sugar symporter activity; cation:sugar symporter activity
Parent terms: is a carbohydrate transmembrane transporter activity; is a solute:monoatomic cation symporter activity
Child terms with annotated genes: carbohydrate:proton symporter activity (5); D-glucose:sodium symporter activity (7); L-ascorbate:sodium symporter activity (2); sucrose:monoatomic cation symporter activity (4); galactose:sodium symporter activity (1); mannose:sodium symporter activity (1); fructose:sodium symporter activity (1)
Aspect: molecular function
Evidence codes: IDA direct assay; IEA electronic annotation

Genes annotated directly (3):
- Slc5a10 (solute carrier family 5 (sodium/glucose cotransporter), member 10): enables, IEA
- Slc5a4b (solute carrier family 5 (neutral amino acid transporters, system A), member 4b): enables, IDA PMID:20392930; IDA PMID:21187287; IDA PMID:22301059
- Slc5a9 (solute carrier family 5 (sodium/glucose cotransporter), member 9): enables, IEA

Further genes annotated to more specific terms (13):
Slc5a2, Slc45a2, Slc2a4, Slc45a4, Slc23a1, Slc5a3, Slc23a2, Slc45a3, Slc60a2c, Slc5a1, Slc45a1, Slc5a4a, Slc5a11
